HP_ABNORMAL_FACTOR_IX_ACTIVITY
Homo sapiens, MSigDB 2026.2.Hs, Human Phenotype Ontology

Abnormal factor IX activity. Abnormal activity of coagulation factor IX. Factor IX, which itself is activated by factor Xa or factor VIIa to form factor IXa, activates factor X into factor Xa. []

Exact source: HP:0033062

Members (6):
- GGCX (gamma-glutamyl carboxylase)
- VKORC1 (vitamin K epoxide reductase complex subunit 1)
- SLC37A4 (solute carrier family 37 member 4)
- F9 (coagulation factor IX)
- PMM2 (phosphomannomutase 2)
- MGAT2 (alpha-1,6-mannosyl-glycoprotein 2-beta-N-acetylglucosaminyltransferase)
